# Angiogenesis in Endometriosis

Organism: Homo sapiens
Source: Enrichr library Elsevier Pathway Collection
Set type: genes taking part in a curated pathway
Resource: http://www.transgene.ru/disease-pathways/

Genes (57):
- RAF1 (Raf-1 proto-oncogene, serine/threonine kinase)
- GRB2 (growth factor receptor bound protein 2)
- SHC1 (SHC adaptor protein 1)
- SRC (SRC proto-oncogene, non-receptor tyrosine kinase)
- ANGPT2 (angiopoietin 2)
- MAP2K2 (mitogen-activated protein kinase kinase 2)
- SPHK1 (sphingosine kinase 1)
- AKT1 (AKT serine/threonine kinase 1)
- COL18A1 (collagen type XVIII alpha 1 chain)
- CDC42 (cell division cycle 42)
- SH2D2A (SH2 domain containing 2A)
- BCAR1 (BCAR1 scaffold protein, Cas family member)
- HSPB1 (heat shock protein family B (small) member 1)
- PTGS2 (prostaglandin-endoperoxide synthase 2)
- FLT1 (fms related receptor tyrosine kinase 1)
- VAV1 (vav guanine nucleotide exchange factor 1)
- VAV2 (vav guanine nucleotide exchange factor 2)
- MAPK8 (mitogen-activated protein kinase 8)
- VEGFC (vascular endothelial growth factor C)
- TSC2 (TSC complex subunit 2)
- PLCG1 (phospholipase C gamma 1)
- FLT4 (fms related receptor tyrosine kinase 4)
- JUN (Jun proto-oncogene, AP-1 transcription factor subunit)
- MAPK3 (mitogen-activated protein kinase 3)
- PTK2 (protein tyrosine kinase 2)
- MAP2K1 (mitogen-activated protein kinase kinase 1)
- NOS3 (nitric oxide synthase 3)
- RPS6 (ribosomal protein S6)
- SOS1 (SOS Ras/Rac guanine nucleotide exchange factor 1)
- MAP3K1 (mitogen-activated protein kinase kinase kinase 1)
- KDR (kinase insert domain receptor)
- MAPK1 (mitogen-activated protein kinase 1)
- MAP2K6 (mitogen-activated protein kinase kinase 6)
- MAPK10 (mitogen-activated protein kinase 10)
- PDPK1 (3-phosphoinositide dependent protein kinase 1)
- PXN (paxillin)
- RASGRP1 (RAS guanyl releasing protein 1)
- RAC1 (Rac family small GTPase 1)
- MTOR (mechanistic target of rapamycin kinase)
- ITPR1 (inositol 1,4,5-trisphosphate receptor type 1)
- RPS6KB1 (ribosomal protein S6 kinase B1)
- RASGRF1 (Ras protein specific guanine nucleotide releasing factor 1)
- TNS1 (tensin 1)
- MAP2K7 (mitogen-activated protein kinase kinase 7)
- MAP2K3 (mitogen-activated protein kinase kinase 3)
- NFATC1 (nuclear factor of activated T cells 1)
- MAPK14 (mitogen-activated protein kinase 14)
- FOS (Fos proto-oncogene, AP-1 transcription factor subunit)
- RHEB (Ras homolog, mTORC1 binding)
- MAPKAPK2 (MAPK activated protein kinase 2)
- MAPK9 (mitogen-activated protein kinase 9)
- ANGPT1 (angiopoietin 1)
- TEK (TEK receptor tyrosine kinase)
- MAP2K4 (mitogen-activated protein kinase kinase 4)
- IQGAP1 (IQ motif containing GTPase activating protein 1)
- PAK1 (p21 (RAC1) activated kinase 1)
- VEGFA (vascular endothelial growth factor A)
